Organism: Macaca mulatta
Source: Gene Ontology annotations
Aspect: biological process
Evidence codes: ISS sequence or structural similarity

Genes annotated directly (2):
- IL10 (interleukin 10): involved in, ISS
- FNIP1 (folliculin interacting protein 1): involved in, ISS

GO term: positive regulation of B cell apoptotic process
Any process that activates or increases the frequency, rate, or extent of B cell apoptotic process.
Identifier: GO:0002904
Synonyms: up regulation of B cell apoptosis; up-regulation of B cell apoptosis; upregulation of B cell apoptosis
Parent terms: is a regulation of B cell apoptotic process; is a positive regulation of lymphocyte apoptotic process
Regulates: positively regulates B cell apoptotic process
